# maturation of 5.8S rRNA from tricistronic rRNA transcript (SSU-rRNA, 5.8S rRNA, LSU-rRNA) (GO:0000466)

Organism: Drosophila melanogaster
Source: FlyEnrichr library GO Biological Process 2018
Set type: genes annotated to a Gene Ontology biological process

Genes (14):
CG10993, CG32706, CG32708, CG40813, CG5645, CG6999, CG8414, CG8939, RpS21, Rrp4, Rrp40, Rrp42, Rrp45, sta
